# GO0002020 protease binding

Organism: Mus musculus
Source: miEAA, miRWalk GO mature

microRNAs (41):
mmu-miR-122-5p mmu-miR-124-3p mmu-miR-125b-5p mmu-miR-135b-5p mmu-miR-136-5p mmu-miR-149-5p mmu-miR-155-5p mmu-miR-15a-5p mmu-miR-16-5p mmu-miR-17-5p mmu-miR-181a-1-3p mmu-miR-181a-5p mmu-miR-195a-5p mmu-miR-19b-3p mmu-miR-1a-3p mmu-miR-210-3p mmu-miR-221-3p mmu-miR-222-3p mmu-miR-223-3p mmu-miR-23a-3p mmu-miR-24-3p mmu-miR-26a-5p mmu-miR-297a-5p mmu-miR-298-5p mmu-miR-30e-5p
mmu-miR-324-3p mmu-miR-340-5p mmu-miR-34a-5p mmu-miR-34b-5p mmu-miR-34c-5p mmu-miR-351-5p mmu-miR-362-5p mmu-miR-449a-5p mmu-miR-451a mmu-mir-483 mmu-miR-494-3p mmu-miR-497a-5p mmu-miR-503-5p mmu-miR-541-5p mmu-miR-7b-5p mmu-miR-9-5p
